Organism: Homo sapiens
Source: Harmonizome dataset PFOCR Pathway Figure Associations 2023
Set type: pathway

Genes (11):
- IL6 (interleukin 6)
- IRAK1 (interleukin 1 receptor associated kinase 1)
- IRAK4 (interleukin 1 receptor associated kinase 4)
- IRF3 (interferon regulatory factor 3)
- MYD88 (MYD88 innate immune signal transduction adaptor)
- TBK1 (TANK binding kinase 1)
- TLR1 (toll like receptor 1)
- TLR3 (toll like receptor 3)
- TLR6 (toll like receptor 6)
- TLR7 (toll like receptor 7)
- TLR9 (toll like receptor 9)

Gene list: PMC3103888__F1
TIRs signaling pathway (Pathway Figure Optical Character Recognition, )
Study: PMC3103888
Link: https://pfocr.wikipathways.org/figures/PMC3103888__F1.html
